Organism: Danio rerio
Source: ZFIN single-gene phenotypes, by affected structure or process
Aspect: biological process

Genes whose perturbation gives this phenotype (66):
- alkbh4 (alkB homolog 4, lysine demethylase): (delayed) TU + MO2-alkbh4 ZDB-PUB-170920-7; (delayed) alkbh4<tsu20/tsu20> ZDB-PUB-170920-7; (increased duration) TU + MO2-alkbh4 ZDB-PUB-170920-7; 9 more
- ap2a1 (adaptor related protein complex 2 subunit alpha 1): (arrested) AB + MO1-ap2a1 ZDB-PUB-120410-13
- aplnra (apelin receptor a): (disrupted) WT + MO3-aplnra ZDB-PUB-091120-66; (disrupted) WT + MO5-aplnra ZDB-PUB-091120-66; (disrupted) WT + MO4-aplnra ZDB-PUB-091120-66
- apoa2 (apolipoprotein A-II): (disrupted) WT + MO1-apoa2 ZDB-PUB-110110-39; (disrupted) WT + MO2-apoa2 ZDB-PUB-110110-39
- arhgef7b (Rho guanine nucleotide exchange factor 7b): (delayed) WT + MO6-arhgef7b ZDB-PUB-100427-4
- atrn (attractin): (decreased rate) TU + MO1-atrn ZDB-PUB-170920-7; (delayed) atrn<tsu22/tsu22> ZDB-PUB-170920-7; (increased duration) TU + MO1-atrn ZDB-PUB-170920-7; 12 more
- cacnb4a (calcium voltage-gated channel auxiliary subunit beta 4a): (decreased rate) WIK + MO1-cacnb4a ZDB-PUB-080124-6; (disrupted) WIK + MO1-cacnb4a ZDB-PUB-080124-6; (arrested) WIK + MO1-cacnb4a ZDB-PUB-080124-6
- cacnb4b (calcium voltage-gated channel auxiliary subunit beta 4b): (disrupted) WIK + MO1-cacnb4b ZDB-PUB-080124-6; (arrested) WIK + MO1-cacnb4b ZDB-PUB-080124-6; (decreased rate) WIK + MO1-cacnb4b ZDB-PUB-080124-6
- casp3a (caspase 3, apoptosis-related cysteine peptidase a): (arrested) WT + MO1-casp3a ZDB-PUB-080610-10; (disrupted) WT + MO1-casp3a ZDB-PUB-080610-10
- cd248b (CD248 molecule, endosialin b): (delayed) AB + MO1-cd248b ZDB-PUB-190828-7; (process quality) AB + MO1-cd248b ZDB-PUB-190828-7
- cdh1 (cadherin 1, type 1, E-cadherin (epithelial)): (arrested) WT + MO6-cdh1 ZDB-PUB-050523-7; (disrupted) cdh1<vu44/vu44> ZDB-PUB-090330-5; (arrested) cdh1<tx230/tx230> ZDB-PUB-970210-4; 5 more
- cdh11 (cadherin 11, type 2, OB-cadherin (osteoblast)): (disrupted) WT + MO3-cdh11 ZDB-PUB-090716-3; (disrupted) WT + MO1-cdh11 ZDB-PUB-090716-3; (disrupted) WT + MO2-cdh11 ZDB-PUB-090716-3
- cdk5rap3 (CDK5 regulatory subunit associated protein 3): (decreased rate) AB + MO2-cdk5rap3 ZDB-PUB-110518-46; (arrested) AB + MO1-cdk5rap3 ZDB-PUB-110518-46; (decreased rate) AB + MO1-cdk5rap3 ZDB-PUB-110518-46; 1 more
- cfl1 (cofilin 1): (process quality) AB/TU + MO3-cfl1 ZDB-PUB-110110-17; (process quality) AB/TU + MO2-cfl1 ZDB-PUB-110110-17
- chuk (component of inhibitor of nuclear factor kappa B kinase complex): (delayed) chuk<p20ad/p20ad> ZDB-PUB-100811-10
- cldne (claudin e): (delayed) AB + MO1-cldne ZDB-PUB-091221-22; (delayed) AB + MO2-cldne ZDB-PUB-091221-22; (arrested) AB + MO2-cldne ZDB-PUB-091221-22; 1 more
- clip1a (CAP-GLY domain containing linker protein 1a): (delayed) TL + MO1-clip1a ZDB-PUB-130904-13; (delayed) TL + MO2-clip1a ZDB-PUB-130904-13
- cthrc1a (collagen triple helix repeat containing 1a): (delayed) AB + MO1-cthrc1a ZDB-PUB-190512-8
- ctnna1 (catenin alpha 1): (decreased process quality) WT + MO1-ctnna1 ZDB-PUB-120106-13; (decreased process quality) WT + MO2-ctnna1 ZDB-PUB-120106-13
- cyp11a1.1 (cytochrome P450 family 11 subfamily A member 1, tandem duplicate 1): (delayed) WT + MO1-cyp11a1.1 ZDB-PUB-060130-8; (delayed) TL + MO1-cyp11a1.1 ZDB-PUB-130904-13; (disrupted) WT + MO1-cyp11a1.1 ZDB-PUB-051219-6
- dhfr (dihydrofolate reductase): (arrested) AB/TU + MO1-dhfr ZDB-PUB-120410-1; (delayed) AB/TU + MO2-dhfr ZDB-PUB-120410-1; (delayed) AB/TU + MO1-dhfr ZDB-PUB-120410-1
- dhx16 (DEAH-box helicase 16): (disrupted) dhx16<t792/t792> ZDB-PUB-110328-1
- diaph2 (diaphanous related formin 2): (arrested) WT + MO1-diaph2 ZDB-PUB-081028-11; (arrested) WT + MO2-diaph2 ZDB-PUB-081028-11; (disrupted) WT + MO2-diaph2 ZDB-PUB-081028-11
- dsc2l (desmocollin 2 like): (delayed) TL + MO4-dsc2l ZDB-PUB-120117-1; (arrested) TL + MO4-dsc2l ZDB-PUB-120117-1
- dsg2.1 (desmoglein 2, tandem duplicate 1): (delayed) TL + MO1-dsg2.1 ZDB-PUB-120117-1; (arrested) TL + MO1-dsg2.1 ZDB-PUB-120117-1
- epcam (epithelial cell adhesion molecule): (disrupted) epcam<hi2151Tg/hi2151Tg> ZDB-PUB-090720-6
- fdx1 (ferredoxin 1): (delayed) WT + MO1-fdx1 ZDB-PUB-151210-3
- flot2a (flotillin 2a): (arrested) AB + MO3-flot2a ZDB-PUB-170223-1; (arrested) AB + CRISPR1-flot2a ZDB-PUB-170223-1; (delayed) AB + MO3-flot2a ZDB-PUB-170223-1; 3 more
- git2a (GIT ArfGAP 2a): (disrupted) AB + MO1-git2a ZDB-PUB-101108-1; (disrupted) AB + MO2-git2a ZDB-PUB-101108-1
- hs2st1a (heparan sulfate 2-O-sulfotransferase 1a): (arrested) AB + MO1-hs2st1a ZDB-PUB-120227-9; (arrested) AB + MO2-hs2st1a ZDB-PUB-120227-9
- irf6 (interferon regulatory factor 6): (decreased occurrence) irf6<zf2064> (TU) ZDB-PUB-170926-2
- lta4h (leukotriene A4 hydrolase): (delayed) AB + MO1-lta4h ZDB-PUB-150305-1
- ltb4r (leukotriene B4 receptor): (delayed) AB + MO1-ltb4r ZDB-PUB-150305-1; (delayed) AB + MO2-ltb4r ZDB-PUB-150305-1
- map2k4b (mitogen-activated protein kinase kinase 4b): (delayed) WT + MO1-map2k4b ZDB-PUB-100625-9
- mapkapk2a (MAPK activated protein kinase 2a): (disrupted) mapkapk2a<p58cd> ZDB-PUB-090319-2
- marcksb (myristoylated alanine-rich protein kinase C substrate b): (process quality) marcksb<ihb199/ihb199> ZDB-PUB-190924-12; (process quality) AB + MO1-marcksb ZDB-PUB-190924-12
- megf8 (multiple EGF-like-domains 8): (disrupted) WT + MO2-megf8 ZDB-PUB-121019-24
- mxtx2 (mix-type homeobox gene 2): (disrupted) WT + MO1-mxtx2 ZDB-PUB-071227-13
- nanog (nanog homeobox): (disrupted) WT + MO3-nanog ZDB-PUB-111021-5
- npc1 (Niemann-Pick disease, type C1): (delayed) WT + MO1-npc1 ZDB-PUB-110602-8; (delayed) WT + MO2-npc1 ZDB-PUB-110602-8
- pcdh18a (protocadherin 18a): (delayed) WT + MO1-pcdh18a ZDB-PUB-080515-2; (delayed) WT + MO2-pcdh18a ZDB-PUB-080515-2
- pfn1 (profilin 1): (disrupted) WT + MO1-pfn1 ZDB-PUB-081028-11
- porcn (porcupine O-acyltransferase): (arrested) TL + MO1-porcn ZDB-PUB-120227-12
- pou5f3 (POU domain, class 5, transcription factor 3): (delayed) pou5f3<m793/m793> (AB) ZDB-PUB-080218-29; (delayed) pou5f3<hi349Tg/hi349Tg> ZDB-PUB-080218-29; (disrupted) pou5f3<m793/m793> (AB) ZDB-PUB-080218-29; 1 more
- prmt7 (protein arginine methyltransferase 7): (delayed) AB + MO1-prmt7 ZDB-PUB-181102-4
- ptenb (phosphatase and tensin homolog B): (delayed) AB/TU + MO1-ptenb ZDB-PUB-110518-6; (delayed) AB/TU + MO2-ptenb ZDB-PUB-110518-6
- ptger4a (prostaglandin E receptor 4 (subtype EP4) a): (delayed) WT + MO2-ptger4a ZDB-PUB-060113-2
- ptges (prostaglandin E synthase): (delayed) WT + MO1-ptges ZDB-PUB-060113-2; (delayed) WT + MO2-ptges ZDB-PUB-060113-2; (arrested) WT + MO2-ptges ZDB-PUB-060113-2
- ptgs1 (prostaglandin-endoperoxide synthase 1): (delayed) AB + MO1-ptgs1 ZDB-PUB-020521-8
- rab5ab (RAB5A, member RAS oncogene family, b): (arrested) WT + MO1-rab5ab ZDB-PUB-141206-3; (process quality) WT + MO1-rab5ab ZDB-PUB-141206-3
- rhov (ras homolog family member V): (disrupted) WT + MO2-rhov ZDB-PUB-100427-4; (disrupted) WT + MO1-rhov ZDB-PUB-100427-4
- satb2 (SATB homeobox 2): (arrested) WT + MO1-satb2 ZDB-PUB-100910-29
- sdc2 (syndecan 2): (disrupted) AB + MO6-sdc2 ZDB-PUB-120314-11
- sdc3 (syndecan 3): (disrupted) AB + MO1-sdc3 ZDB-PUB-120314-11
- sdc4 (syndecan 4): (disrupted) AB + MO3-sdc4 ZDB-PUB-120314-11
- sdcbp2 (syndecan binding protein (syntenin) 2): (arrested) AB + MO1-sdcbp2 ZDB-PUB-120314-11; (arrested) AB + MO2-sdcbp2 ZDB-PUB-120314-11; (disrupted) AB + MO1-sdcbp2 ZDB-PUB-120314-11
- sec14l8 (SEC14-like lipid binding 8): (disrupted) sec14l8<tsu16/+>; s843Tg; sd2Tg ZDB-PUB-170504-14; (disrupted) WT + MO1-sec14l8 ZDB-PUB-170504-14; (disrupted) sec14l8<tsu16/tsu16>; s843Tg; sd2Tg ZDB-PUB-170504-14
- slc39a10 (solute carrier family 39 member 10): (delayed) WT + MO2-slc39a10 ZDB-PUB-160610-8; (delayed) WT + MO1-slc39a10 + MO4-tp53 ZDB-PUB-160610-8
- tbp (TATA box binding protein): (arrested) AB/TU + MO2-tbp ZDB-PUB-070820-19; (arrested) AB/TU + MO1-tbp ZDB-PUB-070820-19
- tnfsf18 (TNF superfamily member 18): (delayed) AB + MO1-tnfsf18 ZDB-PUB-090716-24; (delayed) WT + MO1-tnfsf18 ZDB-PUB-090716-24; (delayed) WT + MO2-tnfsf18 ZDB-PUB-090716-24; 1 more
- tnika (TRAF2 and NCK interacting kinase a): (delayed) WT + MO1-tnika ZDB-PUB-060703-1
- tut7 (terminal uridylyl transferase 7): (arrested) AB + MO3-tut7 ZDB-PUB-180407-7
- vol: (arrested) vol<m712/m712> (AB) ZDB-PUB-970210-6
- wee1 (WEE1 G2 checkpoint kinase): (arrested) wee1<hi2479Tg/hi2479Tg> ZDB-PUB-040708-1
- ybx1 (Y box binding protein 1): (arrested) ybx1<tsu3d5i/+> (TU) ZDB-PUB-180824-2; (onset quality) ybx1<tsu3d5i/+> (TU) ZDB-PUB-180824-2; (onset quality) TU + MO2-ybx1 ZDB-PUB-180824-2; 1 more
- yy1a (YY1 transcription factor a): (delayed) WT + MO1-yy1a ZDB-PUB-160301-1

Phenotype: epiboly involved in gastrulation with mouth forming second
The expansion of one cell sheet over other cells involved in deuterostomic gastrulation.
Identifier: GO:0055113
Parent terms: is a embryonic morphogenesis; is a epiboly; part of gastrulation with mouth forming second
